hsa-miR-598
Homo sapiens, Enrichr library TargetScan microRNA 2017

Set type: predicted targets of a microRNA
Resource: http://www.targetscan.org/

Genes (460):
MEGF11 GIT2 COX7C SHROOM2 MACIR FXN TMEM213 LSAMP PPP2R5C SNCA CLCN5 RIN3 GJA5 GOLGA6B SNX1 ADIPOQ CCDC146 C17orf58 PGPEP1 FAM76B RAB31 SQSTM1 EXTL3 MTF1 GLUL
IYD DNMT3B DNAJC3 ASXL1 PRND MEST ZNF71 UTRN ANXA1 DNAJC5G NMT1 HOXC6 SCARB2 TMEM132B EIF5B ZNF12 DGCR8 CDK20 IGF1R WWC3 TLDC2 GIMAP6 DRC8 FCGR3B PPP2R2A
ST3GAL5 NKAPD1 HIBCH KREMEN1 BIVM WBP1L TMEM26 FNDC3B USH1G TPST1 PDLIM5 HOXD11 JAG1 RAP1GAP2 DEPTOR KLC1 PRPF4 TMTC3 CHD5 LILRB2 WDHD1 NRAS ZEB2 DPH3P1 RRS1
PNPLA5 AIDA ADAMTS2 MARCKS CLDN22 CD99L2 ETV1 ARID1A SH2B3 USP37 XPR1 OTULINL BCL9L DSG3 TIAM1 ZNF792 CYP27C1 SLC19A1 E2F1 KIRREL3 TBX4 KLK10 ICMT ICA1 SAMD5
TP53INP1 KBTBD3 AP3S2 ANGPT2 CHMP4C SCRN1 PRKAR1B PHC3 B3GALT1 TLL2 G3BP2 RASSF2 GATAD2A KCNQ4 SLC13A1 SHOX2 MUC20 VSTM2L TSEN15 UTP23 SLC9A6 C10orf90 GRWD1 B3GALT2 HLA-DOA
IRS1 DPY19L3 ARHGAP28 POLR2M B3GNT5 PPM1E MECOM H1-10 MVB12B AMIGO2 ADAMTS5 TAF7 RIOK3 TACC1 BUB3 ZNF568 HNRNPD OPRL1 LEPR DCUN1D2 PCTP SDC2 MAP6 RGS9BP LCN10
TRAPPC13 SHISA7 GPR65 SLK RASGRP1 CPT1B ADAM19 PTPN14 ERC2 PARVA RPA2 WWTR1 PPFIBP1 IFNAR1 YIPF6 ZFP14 ALG10B CEP170 AAK1 MCF2L SLC49A4 ZNF395 TMOD3 IQCE STK16
RPP38-DT WDR7 SPTB SEPTIN10 CHAF1A ANKRD33B CDR2 HIF1AN PTGER3 SLC12A4 FUT9 STAT1 HMGCLL1 PREPL SF3A1 TUBD1 NAA50 SIDT1 GRB10 UPF3A MED12L ANKS6 PPFIA2 PAX7 PABIR3
LIN28A FLG2 ZBTB44 PTER IFT70B ABLIM1 NOS1AP KCNA1 ARPIN-AP3S2 BBS12 ERAP1 PINK1 SRPRB VANGL1 LRRC8E UCP3 LYLDT1 MYO1H PCDH1 NPHS1 GRIA4 RRP7A FABP2 MID1 ZNF81
FRS2 CD5L TCF3 TGM5 PROSER2 WDR20 HSPA12A ACSL3 RBFA OTUD1 ATP8B3 FAM110C MSI2 RBM33 NAA30 SAMD8 GRB2 NR1D2 LZTFL1 SPIN4 CALM1 PPP3CB CDK19 FASTKD2 INTS3
SLC7A5 WDFY1 BORCS7 TUSC3 FAM229B NEUROD4 INPP5E DIO3 KCNE4 CMTM4 SOS2 SLAIN2 CTDSPL C3orf38 UBE2R2 NWD1 SAP30L RAD51D NRIP1 OGFOD2 BMP6 POP1 AGPAT4 RCC2 BRIP1
CFL2 DPYSL3 PGR CTNS GPR183 CTSC ADGRF2P ZNF609 SLC26A11 MLF2 DYRK1A MSRB1 ST3GAL1 ARK2C TET2 SIGLEC1 PRMT2 HAUS6 ITGAL ACER3 ZFP91 EEPD1 GCOM1 FAM86B1 RADIL
NLGN4Y ALS2CL SCAMP1 MN1 SUSD1 CT62 MRPL2 CNGA2 TOX3 SEMA6A ZMYM4 MYH8 ANKMY2 DAB2 JPH1 TBC1D20 PCSK6 CAPZA1 CCDC33 KCNV2 SLC35D3 CNDP2 PTGS1 DERL1 BLMH
ZC3H6 FCRL1 TAB3 IL10RB MAVS ARHGEF37 EFTUD2 RUSC1 SYT2 CDS1 PRUNE2 EFCAB12 PLVAP CLN8 NTN1 SLC47A1 CZIB AKT3 TMPRSS3 SPIRE1 PDCD6 SEPHS2 FAM149A DLG1 FAM32A
CD1A LINC00598 PPARA LRRC24 RASL11B C1orf21 TMEM135 ILF3 ZNF527 DCLRE1A SLC11A1 HOXA3 FBRSL1 CFAP263 MARCHF3 YWHAH ZNF519 KIAA1671 ZZEF1 SS18L1 EBF2 ODF2L CRX UBE2G1 BBX
RANBP2 TNKS FRG2C ISOC1 HOOK3 PAX3 ETS2 TRDMT1 HECTD4 LDB3 STS ATP11A KLF12 TRAK2 B4GALT1 RBL2 QRSL1 POFUT1 KSR2 FAM217B ZDHHC14 ATP9A PTPRZ1 HOXA1 MGAT4A
DDX6 APPBP2 FRG2 PARD3 RAB7A ZCCHC2 MACC1 FCGR3A PANK1 HIPK2 FUT3 HLCS CRISP3 PPL KICS2 MYNN SH3GL3 PRKCE SLC35E1 EHD3 ULK2 DTX4 SGSH PTPN3 CA10
BTBD3 C1GALT1 PTPMT1 PTGIR SLC25A53 TMT1A SRP19 SLC7A2 ARGLU1 OSM PRLR PCDHB14 ZBTB14 KLK9 PAEP CAMKK2 MAPK1 SLC1A2 NWD2 PRICKLE2 IL1R1 CLEC6A RNF207 WDR72 COL19A1
MPZ MSRB3 IKZF2 AKAP7 SH3GL2 FNBP1 EN1 F9 CCDC9B THBS2
